Gene list: vaginal cancer
Species: Homo sapiens
Database: Harmonizome dataset DISEASES Text-mining Gene-Disease Association Evidence Scores
Description: A female reproductive system cancer that is located_in the vagina. (Human Disease Ontology, DOID_119)
Set type: disease
Association: gene-disease associations from automated text-mining of biomedical literature
Measurement: association by text-mining

Genes (41):
EIF4A3, SLC10A2, RAB2A, ESRRG, PRDX2, OGN, TPM4, NCF2, HES4, RNH1, ANXA6, DCPS, ACR, POLK, KRT13, HPD, TPM3, WAS, INHA, HSPA8, CHGA, MCAM, HLA-G, CSH1, ANXA2,
CSH2, LDHA, SCN10A, FGD1, KRT14, ENO2, TPM1, H2AX, ERBB4, ERBB3, AFP, VEGFC, IL5, CDKN2A, CTSD, IL3
